# soluble NSF attachment protein activity

Organism: Saccharomyces cerevisiae S288C
Source: Gene Ontology annotations
Aspect: molecular function
Evidence codes: IBA biological aspect of ancestor; IDA direct assay; IEA electronic annotation; IPI physical interaction

Binding to both N-ethylmaleimide-sensitive fusion protein (NSF) and a cis-SNARE complex (i.e. a SNARE complex in which all proteins are associated with the same membrane) and increasing the ATPase activity of NSF, thereby allowing ATP hydrolysis by NSF to disassemble the cis-SNARE complex.

Genes annotated directly (1):
- SEC17 (alpha-soluble NSF attachment protein SEC17): enables, IPI with SEC18 (has input SEC18) PMID:10387016; IDA PMID:11994317; IBA; IEA

Identifier: GO:0005483
Synonyms: SNAP
Parent terms: is a protein-macromolecule adaptor activity
